Junctional sarcoplasmic reticulum membrane
Homo sapiens, Enrichr library Jensen COMPARTMENTS

Set type: proteins located in a subcellular compartment
Resource: http://compartments.jensenlab.org/

Genes (9):
AKAP6, RYR1, JPH1, JPH2, CASQ2, TRDN, ASPH, JPH3, JPH4
